GO term: regulation of centrosome duplication
Species: Canis lupus familiaris
Database: Gene Ontology annotations
Description: Any process that modulates the frequency, rate or extent of centrosome duplication. Centrosome duplication is the replication of a centrosome, a structure comprised of a pair of centrioles and peri-centriolar material from which a microtubule spindle apparatus is organized.
Identifier: GO:0010824
Parent terms: is a regulation of centrosome cycle
Regulates: regulates centrosome duplication
Child terms with annotated genes: positive regulation of centrosome duplication (2); negative regulation of centrosome duplication (7); regulation of centriole replication (15)
Aspect: biological process
Evidence codes: IBA biological aspect of ancestor; IEA electronic annotation

Genes annotated directly (2):
- A0A8I3NQX9: involved in, IBA; IEA
- A0A8I3PA33: involved in, IBA; IEA

Genes annotated directly: involved in, IEA (14):
A0A8I3PQH9, CEP120, CEP131, CHMP1A, CHMP2A, CHMP2B, CHMP3, CHMP4C, FBXW5, GEN1, NAT10, NPM1, PKHD1, XRCC3

Further genes annotated to more specific terms (18):
- ALMS1 (ALMS1 centrosome and basal body associated protein)
- C10orf90
- CCDC15 (coiled-coil domain containing 15)
- CCNF (cyclin F)
- CDK5RAP2 (CDK5 regulatory subunit associated protein 2)
- CENATAC (centrosomal AT-AC splicing factor)
- CEP295 (centrosomal protein 295)
- CEP76 (centrosomal protein 76)
- KAT2A (lysine acetyltransferase 2A)
- NUP62 (nucleoporin 62)
- PPP1R35 (protein phosphatase 1 regulatory subunit 35)
- RBM14 (RNA binding motif protein 14)
- ROCK2 (Rho associated coiled-coil containing protein kinase 2)
- SASS6 (SAS-6 centriolar assembly protein)
- SAXO6 (stabilizer of axonemal microtubules 6)
- SPICE1 (spindle and centriole associated protein 1)
- STIL (STIL centriolar assembly protein)
- TMEM67 (transmembrane protein 67)
